regulation of heart growth
Xenopus tropicalis, Gene Ontology annotations

Any process that modulates the rate or extent of heart growth. Heart growth is the increase in size or mass of the heart.

Identifier: GO:0060420
Parent terms: is a regulation of organ growth; is a regulation of multicellular organismal development
Regulates: regulates heart growth
Child terms with annotated genes: regulation of cardiac muscle tissue growth (1); positive regulation of heart growth (1)
Aspect: biological process
Evidence codes: IBA biological aspect of ancestor

Genes annotated directly (1):
- dusp6 (dual specificity phosphatase 6): involved in, IBA

Further genes annotated to more specific terms (1):
- fosl1 (FOS-like antigen 1)
